FGIN-1-27
Homo sapiens, DSigDB

Evidence: ChEMBL activity

Targets (4):
- CYP2C19 (cytochrome P450 family 2 subfamily C member 19): AC50 3981.07 nM; Potency 3981.1 nM
- CYP3A4 (cytochrome P450 family 3 subfamily A member 4): AC50 2511.89 nM; Potency 2511.9 nM
- GMNN (geminin DNA replication inhibitor): Potency 26773.7 nM
- HSD17B10 (hydroxysteroid 17-beta dehydrogenase 10): Potency 31622.8 nM
